Gene list: Integral component of membrane (part 2 of 2)
Species: Homo sapiens
Database: Enrichr library Jensen COMPARTMENTS
Set type: proteins located in a subcellular compartment
Resource: http://compartments.jensenlab.org/

Genes, continued:
NPBWR2, NPC1, NPC1L1, NPDC1, NPFFR1, NPFFR2, NPHS1, NPHS2, NPIPB3, NPNT, NPR1, NPR2, NPR3, NPSR1, NPTN, NPTXR, NPY1R, NPY2R, NPY4R, NPY5R, NRCAM, NRG1, NRG2, NRG3, NRG4,
NRM, NRP1, NRP2, NRROS, NRSN1, NRSN2, NRXN1, NRXN2, NRXN3, NSDHL, NSG1, NSG2, NTRK1, NTRK2, NTRK3, NTSR1, NTSR2, NUP210, NUP210L, NUP62, NUS1, NXPE2, NYNRIN, OCA2, OCLN,
OCSTAMP, ODF4, ODR4, OGFOD3, OLFM2, OLFM3, OLR1, OMA1, OPA1, OPALIN, OPN1LW, OPN1MW, OPN1MW2, OPN1SW, OPN3, OPN4, OPN5, OPRD1, OPRK1, OPRL1, OPRM1, OR10A2, OR10A3, OR10A4, OR10A5,
OR10A6, OR10A7, OR10AD1, OR10AG1, OR10C1, OR10D3, OR10G2, OR10G3, OR10G4, OR10G7, OR10G8, OR10G9, OR10H1, OR10H2, OR10H3, OR10H4, OR10H5, OR10J1, OR10J3, OR10J5, OR10K1, OR10K2, OR10P1, OR10Q1, OR10R2,
OR10S1, OR10T2, OR10V1, OR10W1, OR10X1, OR10Z1, OR11A1, OR11G2, OR11H1, OR11H12, OR11H4, OR11H6, OR11L1, OR12D2, OR12D3, OR13A1, OR13C2, OR13C3, OR13C4, OR13C5, OR13C8, OR13C9, OR13D1, OR13F1, OR13G1,
OR13H1, OR13J1, OR14A16, OR14A2, OR14C36, OR14I1, OR14J1, OR14K1, OR1A1, OR1A2, OR1B1, OR1C1, OR1D2, OR1D5, OR1E1, OR1E2, OR1F1, OR1G1, OR1I1, OR1J1, OR1J2, OR1J4, OR1K1, OR1L1, OR1L3,
OR1L4, OR1L6, OR1L8, OR1M1, OR1N1, OR1N2, OR1Q1, OR1S1, OR1S2, OR2A1, OR2A12, OR2A14, OR2A2, OR2A25, OR2A4, OR2A42, OR2A5, OR2A7, OR2AE1, OR2AG1, OR2AG2, OR2AJ1, OR2AK2, OR2AP1, OR2AT4,
OR2B11, OR2B2, OR2B3, OR2B6, OR2C1, OR2C3, OR2D2, OR2D3, OR2F1, OR2F2, OR2G2, OR2G3, OR2G6, OR2H1, OR2H2, OR2J1, OR2J2, OR2J3, OR2K2, OR2L13, OR2L2, OR2L3, OR2L5, OR2L8, OR2M2,
OR2M3, OR2M4, OR2M5, OR2M7, OR2S2, OR2T1, OR2T10, OR2T11, OR2T12, OR2T2, OR2T27, OR2T29, OR2T3, OR2T33, OR2T34, OR2T35, OR2T4, OR2T5, OR2T6, OR2T8, OR2V1, OR2V2, OR2W1, OR2W3, OR2Y1,
OR2Z1, OR3A1, OR3A2, OR3A3, OR4A15, OR4A16, OR4A47, OR4A5, OR4B1, OR4C11, OR4C12, OR4C13, OR4C15, OR4C16, OR4C3, OR4C46, OR4C5, OR4C6, OR4D1, OR4D10, OR4D11, OR4D2, OR4D5, OR4D6, OR4D9,
OR4E2, OR4F15, OR4F16, OR4F17, OR4F21, OR4F29, OR4F3, OR4F4, OR4F5, OR4F6, OR4K1, OR4K13, OR4K14, OR4K15, OR4K17, OR4K2, OR4K5, OR4L1, OR4M1, OR4M2, OR4N2, OR4N4, OR4N5, OR4P4, OR4Q3,
OR4S1, OR4S2, OR4X1, OR4X2, OR51A2, OR51A4, OR51A7, OR51B2, OR51B4, OR51B5, OR51B6, OR51D1, OR51E1, OR51E2, OR51F1, OR51F2, OR51G1, OR51G2, OR51H1, OR51I1, OR51I2, OR51J1, OR51L1, OR51M1, OR51Q1,
OR51S1, OR51T1, OR51V1, OR52A1, OR52A5, OR52B2, OR52B4, OR52B6, OR52D1, OR52E2, OR52E4, OR52E6, OR52E8, OR52H1, OR52I1, OR52I2, OR52J3, OR52K1, OR52K2, OR52L1, OR52M1, OR52N1, OR52N2, OR52N4, OR52N5,
OR52R1, OR52W1, OR56A1, OR56A3, OR56A4, OR56B1, OR56B4, OR5A1, OR5A2, OR5AC2, OR5AK2, OR5AN1, OR5AP2, OR5AR1, OR5AS1, OR5AU1, OR5B12, OR5B17, OR5B2, OR5B21, OR5B3, OR5C1, OR5D13, OR5D14, OR5D16,
OR5D18, OR5F1, OR5H1, OR5H14, OR5H15, OR5H2, OR5H6, OR5I1, OR5J2, OR5K1, OR5K2, OR5K3, OR5K4, OR5L1, OR5L2, OR5M1, OR5M10, OR5M11, OR5M3, OR5M8, OR5M9, OR5P2, OR5P3, OR5T1, OR5T2,
OR5T3, OR5V1, OR5W2, OR6A2, OR6B1, OR6B2, OR6B3, OR6C1, OR6C2, OR6C3, OR6C4, OR6C6, OR6C65, OR6C68, OR6C70, OR6C74, OR6C75, OR6C76, OR6F1, OR6J1, OR6K2, OR6K3, OR6K6, OR6M1, OR6N1,
OR6N2, OR6P1, OR6Q1, OR6S1, OR6T1, OR6V1, OR6X1, OR6Y1, OR7A10, OR7A17, OR7A5, OR7C1, OR7C2, OR7D2, OR7D4, OR7E24, OR7G1, OR7G2, OR7G3, OR8A1, OR8B12, OR8B2, OR8B3, OR8B4, OR8B8,
OR8D1, OR8D2, OR8D4, OR8H1, OR8H2, OR8H3, OR8I2, OR8J1, OR8J3, OR8K1, OR8K3, OR8K5, OR8S1, OR8U1, OR8U3, OR9A2, OR9A4, OR9G1, OR9G4, OR9I1, OR9K2, OR9Q1, OR9Q2, ORAI1, ORAI2,
ORAI3, ORMDL1, ORMDL2, ORMDL3, OSBPL5, OSBPL8, OSCAR, OSMR, OST4, OSTC, OSTM1, OTOF, OTOP1, OTOP2, OTOP3, OXA1L, OXER1, OXGR1, OXTR, P2RX1, P2RX2, P2RX3, P2RX4, P2RX5, P2RX6,
P2RX7, P2RY1, P2RY10, P2RY11, P2RY12, P2RY13, P2RY14, P2RY2, P2RY4, P2RY6, P2RY8, P4HTM, PACC1, PAG1, PALM, PAM, PANX1, PANX2, PANX3, PAPPA-AS1, PAQR3, PAQR4, PAQR5, PAQR6, PAQR7,
PAQR8, PAQR9, PARL, PARM1, PARP16, PCDH1, PCDH10, PCDH11X, PCDH11Y, PCDH12, PCDH15, PCDH17, PCDH18, PCDH19, PCDH20, PCDH7, PCDH8, PCDH9, PCDHA1, PCDHA10, PCDHA11, PCDHA12, PCDHA13, PCDHA2, PCDHA3,
PCDHA4, PCDHA5, PCDHA6, PCDHA7, PCDHA8, PCDHA9, PCDHAC1, PCDHAC2, PCDHB1, PCDHB10, PCDHB11, PCDHB12, PCDHB13, PCDHB14, PCDHB15, PCDHB16, PCDHB2, PCDHB3, PCDHB4, PCDHB5, PCDHB6, PCDHB7, PCDHB8, PCDHGA1, PCDHGA10,
PCDHGA11, PCDHGA12, PCDHGA2, PCDHGA3, PCDHGA4, PCDHGA5, PCDHGA6, PCDHGA7, PCDHGA8, PCDHGA9, PCDHGB1, PCDHGB2, PCDHGB3, PCDHGB4, PCDHGB6, PCDHGB7, PCDHGC3, PCDHGC4, PCDHGC5, PCNX1, PCNX2, PCNX3, PCNX4, PCSK4, PCSK5,
PCSK7, PDCD1, PDCD1LG2, PDE3A, PDE3B, PDE4D, PDGFRA, PDGFRB, PDPN, PDZK1IP1, PEAR1, PEDS1, PEMT, PERP, PET100, PEX10, PEX11A, PEX11B, PEX11G, PEX12, PEX13, PEX14, PEX16, PEX19, PEX2,
PEX26, PEX3, PGAM5, PGAP1, PGAP2, PGAP3, PGAP4, PGAP6, PGBD5, PGRMC1, PGRMC2, PHB1, PHEX, PI4K2A, PIANP, PIEZO1, PIEZO2, PIGA, PIGB, PIGC, PIGF, PIGG, PIGK, PIGL, PIGM,
PIGN, PIGO, PIGP, PIGQ, PIGR, PIGS, PIGT, PIGU, PIGV, PIGW, PIGX, PIGY, PIGZ, PIK3IP1, PILRA, PILRB, PINK1, PIP4P1, PIP4P2, PIRT, PISD, PITPNM2, PITPNM3, PKD1, PKD1L1,
PKD1L2, PKD2, PKD2L1, PKD2L2, PKDREJ, PKHD1, PKHD1L1, PKP2, PLA2R1, PLAAT1, PLAAT2, PLAAT3, PLAAT4, PLAUR, PLB1, PLD3, PLD4, PLD5, PLD6, PLEKHB1, PLEKHB2, PLGRKT, PLLP, PLN, PLP1,
PLP2, PLPP1, PLPP2, PLPP3, PLPP4, PLPP5, PLPP6, PLPP7, PLPPR1, PLPPR2, PLPPR3, PLPPR4, PLPPR5, PLSCR1, PLSCR2, PLSCR3, PLSCR4, PLVAP, PLXDC1, PLXDC2, PLXNA1, PLXNA2, PLXNA3, PLXNA4, PLXNB1,
PLXNB2, PLXNB3, PLXNC1, PLXND1, PMEL, PMEPA1, PMP22, PMPCB, PNLDC1, PNPLA2, PNPLA3, PNPLA6, PNPLA7, PNPLA8, PODXL, PODXL2, POFUT3, POFUT4, POM121, POM121C, POMGNT1, POMGNT2, POMK, POMT1, POMT2,
POPDC1, POPDC2, POPDC3, POR, PORCN, PPM1L, PPOX, PPP1R3A, PPP1R3F, PRAF2, PRCD, PREB, PRF1, PRIMA1, PRKACA, PRKD1, PRLHR, PRLR, PROCR, PROKR1, PROKR2, PROM1, PROM2, PRPH2, PRR7,
PRRG1, PRRG2, PRRG3, PRRG4, PRRT1, PRRT2, PRRT3, PRRT4, PRSS55, PRSS8, PRTG, PSAP, PSD2, PSEN1, PSEN2, PSENEN, PTAFR, PTCH1, PTCH2, PTCHD1, PTCHD3, PTCHD4, PTCRA, PTDSS1, PTDSS2,
PTGDR, PTGDR2, PTGER1, PTGER2, PTGER3, PTGER4, PTGES, PTGES2, PTGFR, PTGFRN, PTGIR, PTGIS, PTH1R, PTH2R, PTK2B, PTK7, PTPA, PTPN5, PTPRA, PTPRB, PTPRC, PTPRCAP, PTPRD, PTPRE, PTPRF,
PTPRG, PTPRH, PTPRJ, PTPRK, PTPRM, PTPRN, PTPRN2, PTPRO, PTPRQ, PTPRR, PTPRS, PTPRT, PTPRU, PTPRZ1, PTTG1IP, PVR, PVRIG, PXMP2, PXMP4, PXYLP1, QPCTL, QRFPR, QSOX1, QSOX2, RABAC1,
RAET1E, RAET1G, RAMP1, RAMP2, RAMP3, RAPGEF2, RARG, RARRES1, RASGRP3, RCE1, RDH10, RDH11, RDH16, RDH8, REEP1, REEP2, REEP3, REEP4, REEP5, REEP6, RELL1, RELL2, RELT, RER1, RET,
RETREG1, RETREG2, RETREG3, RFNG, RFT1, RGR, RGS9BP, RGSL1, RHAG, RHBDD1, RHBDD2, RHBDD3, RHBDF1, RHBDF2, RHBDL1, RHBDL2, RHBDL3, RHBG, RHCE, RHCG, RHD, RHEX, RHO, RHOT1, RHOT2,
RIC1, RIC3, RMDN2, RMDN3, RNASEK, RNF103, RNF112, RNF121, RNF122, RNF128, RNF13, RNF130, RNF133, RNF139, RNF144A, RNF144B, RNF145, RNF148, RNF149, RNF150, RNF152, RNF167, RNF170, RNF175, RNF180,
RNF182, RNF183, RNF185, RNF186, RNF19A, RNF19B, RNF215, RNF217, RNF222, RNF223, RNF24, RNF26, RNF31, RNF32-DT, RNF43, RNF5, RNFT1, RNFT2, ROBO1, ROBO2, ROBO3, ROBO4, ROM1, ROMO1, ROR1,
ROR2, ROS1, RPN1, RPN2, RPP38-DT, RPRM, RPRML, RRBP1, RRH, RRP12, RTL1, RTN1, RTN2, RTN3, RTN4, RTN4R, RTP1, RTP2, RTP3, RTP4, RTP5, RUSF1, RXFP1, RXFP2, RXFP3,
RXFP4, RXYLT1, RYK, RYR1, RYR2, RYR3, S1PR1, S1PR2, S1PR3, S1PR4, S1PR5, SACM1L, SAMD8, SAMM50, SARAF, SAYSD1, SBF1, SC5D, SCAI, SCAMP2, SCAMP3, SCAMP4, SCAMP5, SCAP, SCARA3,
SCARA5, SCARB1, SCARB2, SCARF1, SCARF2, SCD, SCD5, SCIMP, SCN10A, SCN11A, SCN1A, SCN1B, SCN2A, SCN2B, SCN3A, SCN3B, SCN4A, SCN4B, SCN5A, SCN7A, SCN8A, SCN9A, SCNN1A, SCNN1B, SCNN1D,
SCNN1G, SCTR, SDC1, SDC2, SDC3, SDC4, SDCBP, SDHC, SDHD, SDIM1, SDK1, SDK2, SDR16C5, SDR42E1, SEC11A, SEC11C, SEC14L1, SEC14L2, SEC14L3, SEC14L4, SEC14L5, SEC14L6, SEC22A, SEC22C, SEC61A1,
SEC61A2, SEC61B, SEC61G, SEC62, SEC63, SECTM1, SEL1L, SEL1L2, SEL1L3, SELE, SELENOI, SELENOK, SELENOS, SELL, SELP, SELPLG, SEMA4A, SEMA4B, SEMA4C, SEMA4D, SEMA4F, SEMA4G, SEMA5A, SEMA5B, SEMA6A,
SEMA6B, SEMA6C, SEMA6D, SERAC1, SERINC1, SERINC2, SERINC3, SERINC4, SERINC5, SERP1, SERP2, SERTM1, SEZ6, SEZ6L, SEZ6L2, SFRP1, SFRP2, SFRP4, SFRP5, SFT2D1, SFT2D2, SFT2D3, SFXN1, SFXN2, SFXN3,
SFXN4, SFXN5, SGCA, SGCB, SGCD, SGCE, SGCG, SGCZ, SGMS1, SGMS2, SGPL1, SGPP1, SGPP2, SHANK1, SHISA2, SHISA3, SHISA4, SHISA5, SHISA6, SHISA7, SHISA8, SHISA9, SHISAL1, SHISAL2A, SHISAL2B,
SHPK, SI, SIDT1, SIDT2, SIGIRR, SIGLEC1, SIGLEC10, SIGLEC11, SIGLEC12, SIGLEC14, SIGLEC15, SIGLEC5, SIGLEC6, SIGLEC7, SIGLEC8, SIGLEC9, SIGLECL1, SIGMAR1, SIRAL2, SIRPA, SIRPB1, SIRPB2, SIRPG, SIT1, SLAMF1,
SLAMF6, SLAMF7, SLAMF8, SLAMF9, SLC10A1, SLC10A2, SLC10A3, SLC10A4, SLC10A5, SLC10A6, SLC10A7, SLC11A1, SLC11A2, SLC12A1, SLC12A2, SLC12A3, SLC12A4, SLC12A5, SLC12A6, SLC12A7, SLC12A8, SLC12A9, SLC13A1, SLC13A2, SLC13A3,
SLC13A4, SLC13A5, SLC14A1, SLC14A2, SLC15A1, SLC15A2, SLC15A3, SLC15A4, SLC15A5, SLC16A1, SLC16A10, SLC16A11, SLC16A12, SLC16A13, SLC16A14, SLC16A2, SLC16A3, SLC16A4, SLC16A5, SLC16A6, SLC16A7, SLC16A8, SLC16A9, SLC17A1, SLC17A2,
SLC17A3, SLC17A4, SLC17A5, SLC17A6, SLC17A7, SLC17A8, SLC17A9, SLC18A1, SLC18A2, SLC18A3, SLC18B1, SLC19A1, SLC19A2, SLC19A3, SLC19A4P, SLC1A1, SLC1A2, SLC1A3, SLC1A4, SLC1A5, SLC1A6, SLC1A7, SLC20A1, SLC20A2, SLC22A1,
SLC22A10, SLC22A11, SLC22A12, SLC22A13, SLC22A14, SLC22A15, SLC22A16, SLC22A17, SLC22A2, SLC22A23, SLC22A24, SLC22A25, SLC22A3, SLC22A4, SLC22A5, SLC22A6, SLC22A7, SLC22A8, SLC22A9, SLC23A1, SLC23A2, SLC23A3, SLC24A1, SLC24A2, SLC24A3,
SLC24A4, SLC24A5, SLC25A1, SLC25A10, SLC25A11, SLC25A12, SLC25A13, SLC25A14, SLC25A15, SLC25A16, SLC25A17, SLC25A18, SLC25A19, SLC25A2, SLC25A20, SLC25A21, SLC25A22, SLC25A23, SLC25A24, SLC25A25, SLC25A26, SLC25A27, SLC25A28, SLC25A29, SLC25A3,
SLC25A30, SLC25A31, SLC25A32, SLC25A33, SLC25A34, SLC25A35, SLC25A36, SLC25A37, SLC25A38, SLC25A39, SLC25A4, SLC25A40, SLC25A41, SLC25A42, SLC25A43, SLC25A44, SLC25A45, SLC25A46, SLC25A47, SLC25A48, SLC25A5, SLC25A51, SLC25A52, SLC25A53, SLC25A6,
SLC26A1, SLC26A10P, SLC26A11, SLC26A2, SLC26A3, SLC26A4, SLC26A5, SLC26A6, SLC26A7, SLC26A8, SLC26A9, SLC27A1, SLC27A2, SLC27A3, SLC27A4, SLC27A5, SLC27A6, SLC28A1, SLC28A2, SLC28A3, SLC29A1, SLC29A2, SLC29A3, SLC29A4, SLC2A1,
SLC2A10, SLC2A11, SLC2A12, SLC2A13, SLC2A14, SLC2A2, SLC2A3, SLC2A4, SLC2A5, SLC2A6, SLC2A7, SLC2A8, SLC2A9, SLC30A1, SLC30A10, SLC30A2, SLC30A3, SLC30A4, SLC30A5, SLC30A6, SLC30A7, SLC30A8, SLC30A9, SLC31A1, SLC31A2,
SLC32A1, SLC33A1, SLC33A2, SLC34A1, SLC34A2, SLC34A3, SLC35A1, SLC35A2, SLC35A3, SLC35A4, SLC35A5, SLC35B1, SLC35B2, SLC35B3, SLC35B4, SLC35C1, SLC35D1, SLC35D2, SLC35D3, SLC35D4, SLC35E1, SLC35E2A, SLC35E2B, SLC35E3, SLC35E4,
SLC35F1, SLC35F2, SLC35F3, SLC35F4, SLC35F5, SLC35F6, SLC35G1, SLC35G2, SLC35G3, SLC35G5, SLC35G6, SLC35H1, SLC36A1, SLC36A2, SLC36A3, SLC36A4, SLC37A1, SLC37A2, SLC37A3, SLC38A1, SLC38A10, SLC38A11, SLC38A12, SLC38A2, SLC38A4,
SLC38A5, SLC38A6, SLC38A7, SLC38A8, SLC38A9, SLC39A1, SLC39A10, SLC39A11, SLC39A12, SLC39A13, SLC39A14, SLC39A2, SLC39A3, SLC39A4, SLC39A5, SLC39A6, SLC39A7, SLC39A8, SLC39A9, SLC3A1, SLC3A2, SLC40A1, SLC41A1, SLC41A2, SLC41A3,
SLC43A1, SLC43A2, SLC43A3, SLC44A1, SLC44A2, SLC44A3, SLC44A4, SLC44A5, SLC45A1, SLC45A2, SLC45A3, SLC45A4, SLC46A1, SLC46A2, SLC46A3, SLC47A1, SLC47A2, SLC48A1, SLC49A3, SLC49A4, SLC4A1, SLC4A10, SLC4A11, SLC4A2, SLC4A3,
SLC4A4, SLC4A5, SLC4A7, SLC4A8, SLC4A9, SLC50A1, SLC51A, SLC51B, SLC52A1, SLC52A2, SLC52A3, SLC5A1, SLC5A10, SLC5A11, SLC5A12, SLC5A2, SLC5A3, SLC5A4, SLC5A5, SLC5A6, SLC5A7, SLC5A8, SLC5A9, SLC60A1, SLC60A2,
SLC61A1, SLC66A1, SLC66A1LP, SLC66A2, SLC66A3, SLC67A1, SLC67A2, SLC68A1, SLC6A1, SLC6A11, SLC6A12, SLC6A13, SLC6A14, SLC6A15, SLC6A16, SLC6A17, SLC6A18, SLC6A19, SLC6A2, SLC6A20, SLC6A3, SLC6A4, SLC6A5, SLC6A6, SLC6A7,
SLC6A8, SLC6A9, SLC71A1, SLC71A2, SLC71A3P, SLC75A1, SLC7A1, SLC7A10, SLC7A11, SLC7A13, SLC7A14, SLC7A2, SLC7A3, SLC7A4, SLC7A5, SLC7A6, SLC7A7, SLC7A8, SLC7A9, SLC8A1, SLC8A2, SLC8A3, SLC8B1, SLC9A1, SLC9A2,
SLC9A3, SLC9A4, SLC9A5, SLC9A6, SLC9A7, SLC9A8, SLC9A9, SLC9B1, SLC9B1P1, SLC9B2, SLC9C1, SLC9C2, SLC9D1, SLCO1A2, SLCO1B1, SLCO1B3, SLCO1B7, SLCO1C1, SLCO2A1, SLCO2B1, SLCO3A1, SLCO4A1, SLCO4C1, SLCO5A1, SLCO6A1,
SLFN12L, SLITRK1, SLITRK2, SLITRK3, SLITRK4, SLITRK5, SLITRK6, SLMAP, SLN, SMAD1, SMAD5, SMAGP, SMCO1, SMCO2, SMCO3, SMCO4, SMDT1, SMIM1, SMIM10, SMIM11, SMIM11P1, SMIM12, SMIM13, SMIM14, SMIM15,
SMIM19, SMIM2, SMIM20, SMIM21, SMIM23, SMIM24, SMIM3, SMIM5, SMIM7, SMIM8, SMIM9, SMO, SMPD2, SMPD4, SNHG28, SNN, SNORC, SNPH, SNX14, SOAT1, SOAT2, SORCS1, SORCS2, SORCS3, SORL1,
SORT1, SPACA1, SPACA3, SPAG4, SPAG9, SPAST, SPATA25, SPATA31A1, SPATA31A3, SPATA31A5, SPATA31A6, SPATA31A7, SPATA31D1, SPATA31E1, SPATA31F1, SPATA31F3, SPATA31J1, SPATA9, SPCS1, SPCS2, SPCS3, SPEM1, SPEM2, SPG7, SPINT2,
SPN, SPNS1, SPNS2, SPNS3, SPPL2A, SPPL2C, SPPL3, SPTLC1, SPTLC2, SPTLC3, SPTSSA, SPTSSB, SQLE, SRD5A1, SRD5A3, SREBF1, SREBF2, SRPRA, SRPRB, SSMEM1, SSPN, SSR1, SSR2, SSR3, SSR4,
SSTR1, SSTR2, SSTR3, SSTR4, SSTR5, ST14, ST3GAL1, ST3GAL2, ST3GAL3, ST3GAL4, ST3GAL5, ST3GAL6, ST6GAL1, ST6GAL2, ST6GALNAC1, ST6GALNAC2, ST6GALNAC3, ST6GALNAC4, ST6GALNAC5, ST6GALNAC6, ST7, ST7L, ST8SIA1, ST8SIA2, ST8SIA3,
ST8SIA4, ST8SIA5, ST8SIA6, STAB1, STAB2, STARD3, STARD3NL, STBD1, STEAP1, STEAP1B, STEAP2, STEAP3, STEAP4, STIM1, STIM2, STIMATE, STING1, STMP1, STOM, STOML1, STOML3, STRA6, STS, STT3A, STT3B,
STUM, STX10, STX11, STX12, STX16, STX17, STX18, STX19, STX1A, STX1B, STX2, STX3, STX4, STX5, STX6, STX7, STX8, STXBP5, STXBP5L, STXBP6, STYK1, SUCNR1, SUCO, SUN1, SUN2,
SUN3, SUN5, SURF1, SURF4, SUSD1, SUSD2, SUSD3, SUSD4, SUSD5, SUSD6, SV2A, SV2B, SV2C, SVOP, SVOPL, SYBU, SYNDIG1, SYNDIG1L, SYNE1, SYNE2, SYNE3, SYNE4, SYNGR1, SYNGR2, SYNGR3,
SYNGR4, SYNJ2BP, SYNPR, SYP, SYPL1, SYPL2, SYS1, SYT1, SYT10, SYT11, SYT12, SYT13, SYT14, SYT15, SYT2, SYT3, SYT4, SYT5, SYT6, SYT7, SYT8, SYT9, SYVN1, TAAR1, TAAR2,
TAAR5, TAAR6, TAAR8, TACR1, TACR2, TACR3, TACSTD2, TAFA5, TAFAZZIN, TANGO6, TAOK2, TAP1, TAP2, TAPBP, TAPBPL, TAPT1, TARM1, TAS1R1, TAS1R2, TAS1R3, TAS2R1, TAS2R10, TAS2R13, TAS2R14, TAS2R16,
TAS2R19, TAS2R20, TAS2R3, TAS2R30, TAS2R31, TAS2R38, TAS2R39, TAS2R4, TAS2R40, TAS2R41, TAS2R42, TAS2R43, TAS2R46, TAS2R5, TAS2R50, TAS2R60, TAS2R7, TAS2R8, TAS2R9, TBC1D20, TBC1D9B, TBL2, TBXA2R, TBXAS1, TCIRG1,
TCP11, TCTA, TCTN2, TCTN3, TECPR1, TECR, TECRL, TEDDM1, TEK, TENM1, TENM2, TENM3, TENM4, TEX10, TEX2, TEX261, TEX28, TEX28P1, TEX28P2, TEX29, TEX38, TFR2, TFRC, TGFA, TGFBR1,
TGFBR2, TGFBR3, TGFBR3L, TGOLN2, THBD, THSD1, THSD7A, THSD7B, THY1, TIE1, TIGIT, TIMD4, TIMM17A, TIMM17B, TIMM21, TIMM22, TIMM23, TIMM23B, TIMM50, TIMMDC1, TLCD1, TLCD2, TLCD3A, TLCD3B, TLCD4,
TLCD5, TLR1, TLR10, TLR2, TLR3, TLR4, TLR5, TLR6, TLR7, TLR8, TLR9, TM2D1, TM2D2, TM2D3, TM4SF1, TM4SF18, TM4SF19, TM4SF20, TM4SF4, TM4SF5, TM6SF1, TM6SF2, TM7SF2, TM7SF3, TM9SF1,
TM9SF2, TM9SF3, TM9SF4, TMBIM1, TMBIM4, TMBIM6, TMC1, TMC2, TMC3, TMC4, TMC5, TMC6, TMC7, TMC8, TMCC1, TMCC2, TMCC3, TMCO1, TMCO2, TMCO4, TMCO5A, TMCO6, TMED1, TMED10, TMED2,
TMED3, TMED4, TMED5, TMED6, TMED7, TMED8, TMED9, TMEFF1, TMEFF2, TMEM100, TMEM101, TMEM102, TMEM105, TMEM106A, TMEM106B, TMEM106C, TMEM107, TMEM108, TMEM109, TMEM11, TMEM114, TMEM115, TMEM116, TMEM117, TMEM119,
TMEM120B, TMEM121, TMEM123, TMEM125, TMEM126A, TMEM126B, TMEM127, TMEM128, TMEM129, TMEM130, TMEM131, TMEM131L, TMEM132A, TMEM132B, TMEM132C, TMEM132D, TMEM132E, TMEM134, TMEM135, TMEM138, TMEM139, TMEM140, TMEM141, TMEM143, TMEM144,
TMEM145, TMEM147, TMEM14A, TMEM14B, TMEM14C, TMEM14EP, TMEM150A, TMEM150B, TMEM150C, TMEM151A, TMEM151B, TMEM154, TMEM156, TMEM158, TMEM160, TMEM161A, TMEM161B, TMEM163, TMEM164, TMEM165, TMEM167A, TMEM167B, TMEM168, TMEM169, TMEM17,
TMEM170A, TMEM170B, TMEM171, TMEM174, TMEM175, TMEM176A, TMEM176B, TMEM177, TMEM178A, TMEM178B, TMEM179, TMEM179B, TMEM18, TMEM181, TMEM182, TMEM183A, TMEM184A, TMEM184B, TMEM184C, TMEM185A, TMEM185B, TMEM186, TMEM187, TMEM190, TMEM192,
TMEM196, TMEM198, TMEM200A, TMEM200B, TMEM200C, TMEM201, TMEM202, TMEM203, TMEM204, TMEM205, TMEM207, TMEM208, TMEM209, TMEM210, TMEM212, TMEM213, TMEM214, TMEM215, TMEM216, TMEM217, TMEM218, TMEM219, TMEM220, TMEM221, TMEM222,
TMEM223, TMEM225, TMEM229A, TMEM229B, TMEM230, TMEM231, TMEM232, TMEM233, TMEM234, TMEM235, TMEM236, TMEM237, TMEM238, TMEM238L, TMEM239, TMEM240, TMEM242, TMEM243, TMEM244, TMEM245, TMEM247, TMEM248, TMEM25, TMEM250, TMEM252,
TMEM253, TMEM254, TMEM255A, TMEM255B, TMEM256, TMEM258, TMEM259, TMEM26, TMEM260, TMEM263, TMEM266, TMEM267, TMEM268, TMEM270, TMEM273, TMEM278, TMEM31, TMEM33, TMEM35A, TMEM35B, TMEM37, TMEM38A, TMEM38B, TMEM39A, TMEM39B,
TMEM40, TMEM41A, TMEM41B, TMEM42, TMEM43, TMEM45A, TMEM45B, TMEM47, TMEM50A, TMEM50B, TMEM51, TMEM52, TMEM52B, TMEM53, TMEM54, TMEM59, TMEM59L, TMEM60, TMEM61, TMEM62, TMEM63A, TMEM63B, TMEM63C, TMEM64, TMEM65,
TMEM67, TMEM68, TMEM69, TMEM70, TMEM71, TMEM72, TMEM74, TMEM74B, TMEM78, TMEM79, TMEM80, TMEM81, TMEM82, TMEM86A, TMEM86B, TMEM87A, TMEM87B, TMEM88, TMEM89, TMEM8B, TMEM9, TMEM91, TMEM92, TMEM94, TMEM95,
TMEM97, TMEM98, TMEM9B, TMIE, TMIGD1, TMIGD2, TMPO, TMPPE, TMPRSS11A, TMPRSS11B, TMPRSS11D, TMPRSS11E, TMPRSS11F, TMPRSS12, TMPRSS13, TMPRSS15, TMPRSS2, TMPRSS3, TMPRSS4, TMPRSS5, TMPRSS6, TMPRSS7, TMPRSS9, TMTC1, TMTC2,
TMTC3, TMTC4, TMUB1, TMUB2, TMX1, TMX2, TMX3, TMX4, TNF, TNFRSF10A, TNFRSF10B, TNFRSF10C, TNFRSF10D, TNFRSF11A, TNFRSF11B, TNFRSF12A, TNFRSF13B, TNFRSF13C, TNFRSF14, TNFRSF17, TNFRSF18, TNFRSF19, TNFRSF1A, TNFRSF1B, TNFRSF21,
TNFRSF25, TNFRSF4, TNFRSF6B, TNFRSF8, TNFRSF9, TNFSF10, TNFSF11, TNFSF12, TNFSF13B, TNFSF14, TNFSF15, TNFSF18, TNFSF4, TNFSF8, TNFSF9, TNMD, TOLLIP, TOMM20, TOMM20L, TOMM22, TOMM34, TOMM40, TOMM40L, TOMM5, TOMM7,
TOMM70, TOR1AIP1, TOR1AIP2, TOR4A, TP53I11, TP53I13, TPBG, TPCN1, TPCN2, TPO, TPRA1, TPSG1, TPST1, TPST2, TPTE, TPTE2, TRABD2A, TRABD2B, TRAF2, TRAF3, TRAF3IP3, TRAF5, TRAF6, TRAM1, TRAM1L1,
TRAM2, TRAPPC10, TRARG1, TRAT1, TRDN, TREM1, TREM2, TREML1, TREML2, TRHDE, TRHR, TRIM13, TRIM27, TRIM59, TRIQK, TRO, TRPA1, TRPC1, TRPC3, TRPC4, TRPC5, TRPC6, TRPC7, TRPM1, TRPM2,
TRPM3, TRPM4, TRPM5, TRPM6, TRPM7, TRPM8, TRPV1, TRPV2, TRPV3, TRPV4, TRPV5, TRPV6, TSBP1, TSHR, TSNARE1, TSPAN1, TSPAN11, TSPAN12, TSPAN13, TSPAN14, TSPAN15, TSPAN16, TSPAN17, TSPAN18, TSPAN19,
TSPAN2, TSPAN3, TSPAN31, TSPAN32, TSPAN33, TSPAN4, TSPAN5, TSPAN6, TSPAN7, TSPAN8, TSPAN9, TSPO, TSPO2, TTYH1, TTYH2, TTYH3, TUSC3, TVP23A, TVP23B, TVP23C, TXNDC11, TXNDC15, TYR, TYRO3, TYROBP,
TYRP1, UBAC2, UBE2J1, UBE2J2, UBIAD1, UBR3, UBR4, UCP1, UCP2, UCP3, UGCG, UGT1A1, UGT1A10, UGT1A3, UGT1A4, UGT1A5, UGT1A6, UGT1A7, UGT1A8, UGT1A9, UGT2A1, UGT2A3, UGT2B10, UGT2B11, UGT2B15,
UGT2B17, UGT2B28, UGT2B4, UGT2B7, UGT3A1, UGT3A2, UGT8, UMODL1, UNC50, UNC5A, UNC5B, UNC5C, UNC5CL, UNC5D, UNC79, UNC80, UNC93A, UNC93B1, UPK1A, UPK1B, UPK2, UPK3A, UPK3B, UPK3BL1, UQCC3,
UQCC4, UQCC5, UQCR10, UQCR11, UQCRB, UQCRC1, UQCRC2, UQCRFS1, UQCRQ, USE1, USH2A, USP19, USP30, UST, UTS2R, UXS1, VAMP1, VAMP2, VAMP3, VAMP4, VAMP5, VAMP7, VAMP8, VANGL1, VANGL2,
VAPA, VAPB, VASN, VAT1, VCAM1, VDAC1, VDAC2, VDAC3, VEZT, VIPR1, VIPR2, VKORC1, VKORC1L1, VLDLR, VMA12, VMA21, VMP1, VN1R1, VN1R2, VN1R4, VNN1, VOPP1, VPS35L, VPS45, VPS51,
VRK2, VSIG1, VSIG10, VSIG10L, VSIG2, VSIG4, VSIG8, VSIR, VSTM1, VSTM2A, VSTM2B, VSTM4, VSTM5, VTCN1, VTI1A, VTI1B, VWC2, VWC2L, WBP1L, WDFY4, WDR11, WDR83OS, WFS1, WLS, WSCD1,
WSCD2, XBP1, XCR1, XG, XK, XKR3, XKR4, XKR6, XKR7, XKR8, XKR9, XKRX, XPR1, XXYLT1, XYLT1, XYLT2, YI025, YIF1A, YIF1B, YIPF1, YIPF2, YIPF3, YIPF4, YIPF5, YIPF6,
YIPF7, YKT6, YME1L1, YU007, YWHAH-AS1, ZACN, ZBED8L, ZDHHC1, ZDHHC11, ZDHHC11B, ZDHHC12, ZDHHC13, ZDHHC14, ZDHHC15, ZDHHC16, ZDHHC17, ZDHHC18, ZDHHC19, ZDHHC2, ZDHHC20, ZDHHC21, ZDHHC22, ZDHHC23, ZDHHC24, ZDHHC3,
ZDHHC4, ZDHHC5, ZDHHC6, ZDHHC7, ZDHHC8, ZDHHC9, ZFPL1, ZFYVE27, ZGRF1, ZMPSTE24, ZNF219, ZNRF3, ZNRF4, ZP1, ZP2, ZP3, ZP4, ZPLD1, ZYX
